Organism: Mus musculus
Source: Alliance of Genome Resources curated wild-type expression
Aspect: anatomical structure

Genes expressed here (158):
- Wdr90: (TS23, RNA in situ) PMID:21267068
- Lrpap1: (TS23, RNA in situ) PMID:21267068
- Rspo2 (R-spondin 2): (TS23, RNA in situ) PMID:21267068
- Fras1: (TS23, RNA in situ) PMID:21267068
- Ak9: (TS23, RNA in situ) PMID:21267068
- Emx2: (TS15, RNA in situ) PMID:12361972
- Hydin: (TS23, RNA in situ) PMID:21267068
- Rnaset2b: (TS23, RNA in situ) PMID:21267068
- Klkb1: (TS23, RNA in situ) PMID:21267068
- Pde6c (phosphodiesterase 6C, cGMP specific, cone, alpha prime): (TS23, RNA in situ) PMID:21267068
- Hes3: (TS20, RNA in situ) PMID:9152013
- Cfap298: (TS23, RNA in situ) PMID:21267068
- Dnaja4: (TS23, RNA in situ) PMID:21267068
- Prr32: (TS23, RNA in situ) PMID:21267068
- Kcna5: (TS23, RNA in situ) PMID:21267068
- Npr3 (natriuretic peptide receptor 3): (TS20, RNA in situ) PMID:31351040; (TS23, RNA in situ) PMID:21267068
- Tgif1: (TS20, RNA in situ) PMID:8901052
- Pthlh: (TS20, RNA in situ) PMID:8840192
- Tfap2d: (TS20, RNA in situ) PMID:12711551
- Nog: (TS15, RNA in situ) PMID:8575293
- Nsun7: (TS23, RNA in situ) PMID:21267068
- Naga: (TS23, RNA in situ) PMID:21267068
- Ccdc40: (TS23, RNA in situ) PMID:21267068
- Map3k19: (TS23, RNA in situ) PMID:21267068
- Fbxw4: (TS23, RNA in situ) PMID:21267068
- Itpr1: (TS23, RNA in situ) PMID:21267068
- Asic4 (acid-sensing ion channel family member 4): (TS23, RNA in situ) PMID:21267068
- Nefm: (TS19, immunohistochemistry) PMID:7510589
- Slc39a12: (TS23, RNA in situ) PMID:21267068
- Parvb: (TS23, RNA in situ) PMID:21267068
- Lrp1b: (TS23, RNA in situ) PMID:21267068
- Bmp6: (TS17, RNA in situ) PMID:1893873
- Fgfr3: (TS15, RNA in situ) PMID:12361972
- Dnah9: (TS23, RNA in situ) PMID:21267068
- Baiap2l1: (TS23, RNA in situ) PMID:21267068
- Samd5: (TS23, RNA in situ) PMID:21267068
- Phactr2: (TS23, RNA in situ) PMID:21267068
- Alx4 (aristaless-like homeobox 4): (TS23, RNA in situ) PMID:21267068
- C130021I20Rik: (TS23, RNA in situ) PMID:21267068
- Mrap: (TS20, RNA in situ) PMID:12036298
- Dbx1: (TS15, RNA in situ) PMID:12361972
- Lmx1a: (TS20, RNA in situ) PMID:12351192
- Clec14a: (TS23, RNA in situ) PMID:21267068
- Nectin3: (TS23, RNA in situ) PMID:21267068
- Nek5: (TS23, RNA in situ) PMID:21267068
- Edaradd: (TS23, RNA in situ) PMID:21267068
- Scube2: (TS23, RNA in situ) PMID:21267068
- Spint2: (TS23, RNA in situ) PMID:21267068
- Acaa2: (TS23, RNA in situ) PMID:21267068
- Mtch1 (mitochondrial carrier 1): (TS23, RNA in situ) PMID:21267068
- Pole2: (TS23, RNA in situ) PMID:21267068
- Tdrd7: (TS23, RNA in situ) PMID:21267068
- Tctn3: (TS23, RNA in situ) PMID:21267068
- Igdcc3: (TS17, RNA in situ) PMID:9507132
- Cfap91: (TS23, RNA in situ) PMID:21267068
- Ccdc180: (TS23, RNA in situ) PMID:21267068
- Smim5: (TS23, RNA in situ) PMID:21267068
- Agbl4: (TS23, RNA in situ) PMID:21267068
- Wdpcp: (TS23, RNA in situ) PMID:21267068
- Il17rd: (TS23, RNA in situ) PMID:21267068
- Hfe: (TS23, RNA in situ) PMID:21267068
- Rai14: (TS23, RNA in situ) PMID:21267068
- Sgk1: (TS23, RNA in situ) PMID:21267068
- Htra1: (TS23, RNA in situ) PMID:21267068
- Slc7a10: (TS23, RNA in situ) PMID:21267068
- Clybl: (TS23, RNA in situ) PMID:21267068
- Crocc: (TS23, RNA in situ) PMID:21267068
- Rnaset2a: (TS23, RNA in situ) PMID:21267068
- Fmod: (TS23, RNA in situ) PMID:21267068
- Fgf8: (TS20, RNA in situ) PMID:7768185
- Lrba: (TS23, RNA in situ) PMID:21267068
- Cenpw: (TS23, RNA in situ) PMID:21267068
- Fam81a: (TS23, RNA in situ) PMID:21267068
- Vegfc: (TS23, RNA in situ) PMID:21267068
- Slit2: (TS21, RNA in situ) PMID:10349621; (TS19, RNA in situ) PMID:10349621
- Spdef: (TS23, RNA in situ) PMID:21267068
- Neurog2: (TS23, RNA in situ) PMID:21267068
- Smad9: (TS21, immunohistochemistry) PMID:29852132
- Kbtbd4: (TS23, RNA in situ) PMID:21267068
- Casp7: (TS23, RNA in situ) PMID:21267068
- Robo3: (TS19, RNA in situ) PMID:14678835
- Dnah12: (TS23, RNA in situ) PMID:21267068
- Tead1: (TS22, immunohistochemistry) PMID:39557142
- Smad1: (TS21, immunohistochemistry) PMID:29852132
- Slco1a4: (TS23, RNA in situ) PMID:21267068
- Pax6: (TS15, RNA in situ) PMID:12361972
- Dlc1: (TS23, RNA in situ) PMID:21267068
- Mtus2: (TS23, RNA in situ) PMID:21267068
- Iqcg (IQ motif containing G): (TS23, RNA in situ) PMID:21267068
- Gsta4: (TS23, RNA in situ) PMID:21267068
- Notch1: (TS19, immunohistochemistry) PMID:17685488; (TS17, RNA in situ) PMID:12242712
- Rsph3a: (TS23, RNA in situ) PMID:21267068
- Fstl1 (follistatin-like 1): (TS17, RNA in situ) PMID:19595790; (TS15, RNA in situ) PMID:19595790
- Dnah6: (TS23, RNA in situ) PMID:21267068
- Drc2: (TS23, RNA in situ) PMID:21267068
- Slc31a1 (solute carrier family 31, member 1): (TS23, RNA in situ) PMID:21267068
- Efhb (EF hand domain family, member B): (TS23, RNA in situ) PMID:21267068
- Col8a1: (TS23, RNA in situ) PMID:21267068
- Cyb561: (TS23, RNA in situ) PMID:21267068
- Ccno: (TS23, RNA in situ) PMID:21267068
- Slc6a15: (TS23, RNA in situ) PMID:21267068
- Wnt1: (TS20, RNA in situ) PMID:12668639
- Mir9-2 (microRNA 9-2): (TS20, RNA in situ) PMID:23134481
- Neurog1 (neurogenin 1): (TS23, RNA in situ) PMID:21267068
- Notch3: (TS17, RNA in situ) PMID:12242712
- Pax3: (TS23, RNA in situ) PMID:21267068
- Notch2: (TS17, RNA in situ) PMID:12242712; (TS19, knock-in reporter) PMID:12242712
- Atp11c: (TS23, RNA in situ) PMID:21267068
- Tpd52l1: (TS23, RNA in situ) PMID:21267068
- Grem1: (TS15, RNA in situ) PMID:10208746
- Fam161a: (TS23, RNA in situ) PMID:21267068
- Armc2: (TS23, RNA in situ) PMID:21267068
- P3h2: (TS23, RNA in situ) PMID:21267068
- Ccn4: (TS23, RNA in situ) PMID:21267068
- S100a4: (TS23, RNA in situ) PMID:21267068
- Hes1: (TS20, immunohistochemistry) PMID:23134481; (TS20, RNA in situ) PMID:23134481
- Ttll5: (TS23, RNA in situ) PMID:21267068
- Pde10a (phosphodiesterase 10A): (TS23, RNA in situ) PMID:21267068
- Cep152: (TS23, RNA in situ) PMID:21267068
- Epb41l2: (TS23, RNA in situ) PMID:21267068
- Galnt12: (TS23, RNA in situ) PMID:21267068
- Kank1: (TS23, RNA in situ) PMID:21267068
- Bmp4: (TS21, RNA in situ) PMID:29852132
- Tekt4: (TS23, RNA in situ) PMID:21267068
- Podn: (TS23, RNA in situ) PMID:21267068
- Gpsm2 (G-protein signalling modulator 2 (AGS3-like, C. elegans)): (TS23, RNA in situ) PMID:12571286
- Abcg5: (TS23, RNA in situ) PMID:21267068
- Dnah2: (TS23, RNA in situ) PMID:21267068
- Dnai4 (dynein axonemal intermediate chain 4): (TS23, RNA in situ) PMID:21267068
- Rsph3b (radial spoke 3B homolog (Chlamydomonas)): (TS23, RNA in situ) PMID:21267068
- Spa17: (TS23, RNA in situ) PMID:21267068
- Cldn2: (TS23, RNA in situ) PMID:21267068
- Pdha1: (TS19, immunohistochemistry) PMID:7510589
- Cp: (TS23, RNA in situ) PMID:21267068
- Firre: (TS23, RNA in situ) PMID:21267068
- Smad5: (TS21, immunohistochemistry) PMID:29852132
- Smim14: (TS23, RNA in situ) PMID:21267068
- Lmx1b: (TS19, RNA in situ) PMID:9664684
- Drc3: (TS23, RNA in situ) PMID:21267068
- Matn2 (matrilin 2): (TS23, RNA in situ) PMID:21267068
- Eola1: (TS23, RNA in situ) PMID:21267068
- Mtcl1: (TS15, RNA in situ) PMID:14613977
- Mir9-1 (microRNA 9-1): (TS20, RNA in situ) PMID:23134481
- Rspo1: (TS17, RNA in situ) PMID:17035101; (TS15, RNA in situ) PMID:17035101
- Lgmn: (TS23, RNA in situ) PMID:21267068
- Wnt2b: (TS15, RNA in situ) PMID:9545553
- Ywhae: (TS23, RNA in situ) PMID:7750640
- Serhl: (TS23, RNA in situ) PMID:21267068
- Pdgfa: (TS23, RNA in situ) PMID:21267068
- Efhc1: (TS23, RNA in situ) PMID:21267068
- Cep126: (TS23, RNA in situ) PMID:21267068
- Galnt7: (TS23, RNA in situ) PMID:21267068
- Slc24a5: (TS23, RNA in situ) PMID:21267068
- Bsx: (TS17, RNA in situ) PMID:14678827
- Ptprm: (TS15, knock-in reporter) PMID:12895029; (TS20, knock-in reporter) PMID:12895029
- Zic2: (TS17, immunohistochemistry) PMID:12799086
- Plekha4 (pleckstrin homology domain containing A4): (TS23, RNA in situ) PMID:21267068
- Mlf1: (TS23, RNA in situ) PMID:21267068

Structure: diencephalon roof plate
Identifier: EMAPA:16909
Parent terms: is a forebrain roof plate; part of diencephalon
